DGIdb Drug Targets 2026
Organism: Homo sapiens
Source: Harmonizome
Sets of proteins targeted by drugs by data aggregation

## ROLIPRAM
Genes: PDE4C, PDE4A, PDE4B, PDE4D, PDE5A, ADRB2

## BMS-777607
Genes: MERTK, TYRO3, MST1R, MET, AXL, YES1

## TTP-607
Genes: AURKC, AURKA, AURKB

## OLTIPRAZ
A 1,2-dithiole that is 3H-1,2-dithiole-3-thione substituted at positions 4 and 5 by methyl and pyrazin-2-yl groups respectively. (Chemical Entities of Biological Interest Ontology, CHEBI_77319)
Genes: CALR, PTPN11, PTPN1, APEX1

## BENZOLAMIDE
Genes: CA1

## XP-102
Genes: RAF1, BRAF

## THIOLACTOMYCIN
Genes: MPHOSPH8, POLH, RECQL, APEX1, POLB

## THIOINOSINE
Genes: HBB, SMAD3, ATAD5, KDM4A, NFE2L2, EHMT2

## ANGUIDIN
Genes: HTT, SMAD3, ATAD5, NFE2L2

## LEVAMISOLE
Genes: GSTP1, ALPL

## NITROSCANATE
Genes: AR

## TASOSARTAN
Genes: AGTR1

## ADERBASIB
Genes: ADAM10, ADAM17

## SCOULERINE
Genes: APAF1, APOBEC3G, GLP1R, USP1, POLI, IDH1

## PHTHALIC ACID
A benzenedicarboxylic acid cosisting of two carboxy groups at ortho positions. (Chemical Entities of Biological Interest Ontology, CHEBI_29069)
Genes: ALDH1A1

## DICOFOL
A tertiary alcohol that is DDT in which the benzylic hydrogen has been replaced by a hydroxy group. (Chemical Entities of Biological Interest Ontology, CHEBI_34692)
Genes: KCNH2, AR

## LACTATE
Genes: AR

## LIPROTAMASE
Genes: AMY2A, PNLIP, CALCR

## INTERFERON-ALPHA
Genes: IFNAR2, IFNAR1

## MITOBRONITOL
Genes: AR

## FD6
Genes: ADCY5

## CARTEOLOL
A quinolone that has formula C16H24N2O3. (Chemical Entities of Biological Interest Ontology, CHEBI_3437)
Genes: ADRB1, ADRB2

## CPFPX
Genes: ADORA1, ADORA2A

## TRANDOLAPRILAT
Genes: ACE

## EACT
Genes: ANO1

## EZUTROMID
Genes: UTRN, AHR

## ILAPRAZOLE
Genes: ATP4B, ATP4A

## LIDORESTAT
Genes: AKR1B1

## NIROGACESTAT HYDROBROMIDE
Genes: NCSTN, PSEN2, PSENEN, APH1B, APH1A, PSEN1

## FASIDOTRILAT
Genes: MME, ACE

